Compound: COLCHICEINE
Species: Homo sapiens
Database: DGIdb

Targets (4):
- GMNN (geminin DNA replication inhibitor): DTC
- IDH1 (isocitrate dehydrogenase (NADP(+)) 1): DTC
- KDM4A (lysine demethylase 4A): DTC
- KDM4E (lysine demethylase 4E): DTC
